Organism: Mus musculus (genes given as human orthologs)
Source: Harmonizome dataset MPO Gene-Phenotype Associations
Set type: phenotype
Association: gene-phenotype associations from phenotyping studies of knockout mice
Measurement: association by various assays depending on phenotype

Genes (2168):
A2M A4GNT ABCA1 ABCB1 ABCB4 ABCC1 ABCC10 ABCC4 ABCD1 ABCD2 ABCG1 ABCG5 ABHD12 ABHD5 ABL1 ABRAXAS2 ACAN ACE ACKR1 ACKR2 ACKR3 ACKR4 ACOT11 ACOX1 ACP1
ACP2 ACP5 ACSL3 ACTN4 ACVR1 ACVR2A ACVR2B ADA ADAM17 ADAM8 ADAMTS13 ADAMTS5 ADAMTS6 ADAR ADCY9 ADCYAP1 ADCYAP1R1 ADD2 ADGRB1 ADGRE1 ADGRE5 ADGRF5 ADH5 ADIPOQ ADM
ADORA2A ADORA2B ADORA3 ADPRH ADRB2 ADRM1 AFF1 AGER AGPAT2 AGR2 AGT AHNAK AHR AHSP AICDA AIF1 AIM2 AIMP1 AIRE AK7 AKAP12 AKAP13 AKAP9 AKR1A1 AKT1
ALDH1A2 ALG13 ALMS1 ALOX15 ALOX5 ALOX5AP ALPL ALS2 AMER1 AMPD3 ANGPT2 ANGPTL2 ANGPTL4 ANK1 ANKH ANKRD11 ANKRD2 ANPEP ANTXR2 ANXA1 ANXA5 ANXA6 ANXA7 AOAH AOC3
AP1G1 AP2B1 AP3B1 APBA3 APC APCS APEX1 APEX2 APLF APOA4 APOBEC3B APOE APP APPL1 APRT AQP12A AQP3 AQP4 AQP9 AR ARAF ARG1 ARHGAP1 ARHGAP15 ARHGAP5
ARHGDIA ARHGDIB ARHGEF1 ARHGEF2 ARHGEF4 ARHGEF5 ARHGEF6 ARID3A ARID4A ARID5A ARID5B ARIH2 ARL3 ARL4D ARL6IP5 ARRB2 ARSA ARSG ASB1 ASGR1 ASGR2 ASH1L ASL ASNS ASTE1
ASXL1 ATCAY ATF2 ATF3 ATG16L1 ATG16L2 ATG5 ATG9A ATM ATMIN ATP11C ATP1A3 ATP2A2 ATP2B4 ATP4A ATP6V0A1 ATP6V0D2 ATP7A ATP7B ATR AVPR1A AZGP1 AZI2 B2M B3GNT2
B3GNT5 B3GNT6 B4GALT1 B9D1 BACH2 BAD BAG1 BAG3 BAG4 BAHD1 BANK1 BATF BATF2 BATF3 BAX BAZ1B BBC3 BBS12 BBS4 BBS5 BBX BCL10 BCL11A BCL11B BCL2
BCL2A1 BCL2L1 BCL2L11 BCL2L12 BCL3 BCL6 BCL6B BCLAF1 BCO2 BCR BDKRB1 BECN1 BGLAP BGN BHLHE40 BHLHE41 BID BIN3 BIRC2 BIRC3 BIRC6 BLM BLMH BLNK BLOC1S3
BLOC1S6 BMAL1 BMF BMP5 BMP8A BMPR2 BMX BNIP3L BOK BPIFA1 BRAF BRCA1 BRCA2 BRD2 BSCL2 BSG BST1 BST2 BTK BTLA BTRC BUB1 BUB1B C1GALT1 C1orf198
C1QA C1QBP C1QTNF3 C3 C3AR1 C4A C5 C5AR1 C5AR2 C8orf44-SGK3 CA6 CABIN1 CACNA1A CACNA1C CACNA2D2 CACNB3 CACNB4 CACYBP CADM1 CALCRL CAMK2G CAMK4 CAMP CAPG CAPN1
CARD11 CARD9 CARM1 CARMIL2 CARTPT CASP12 CASP2 CASP3 CASP4 CASP9 CASR CAV1 CBFA2T2 CBFA2T3 CBFB CBL CBLB CBLIF CBS CBX1 CBX2 CBX4 CBX5 CBY1 CC2D1A
CCAR2 CCBE1 CCDC171 CCDC39 CCDC86 CCKBR CCL1 CCL11 CCL13 CCL17 CCL19 CCL24 CCL25 CCL3L3 CCL5 CCL7 CCN3 CCNB2 CCND3 CCNE1 CCR1 CCR10 CCR2 CCR3 CCR4
CCR5 CCR6 CCR7 CCR8 CCR9 CCRL2 CD101 CD109 CD14 CD151 CD180 CD19 CD1D CD200 CD200R1 CD207 CD22 CD226 CD244 CD247 CD27 CD274 CD276 CD28 CD2AP
CD300A CD300C CD300LF CD320 CD33 CD34 CD36 CD37 CD38 CD3D CD3E CD3G CD4 CD40 CD40LG CD44 CD47 CD48 CD5 CD55 CD5L CD68 CD69 CD7 CD70
CD72 CD74 CD79A CD79B CD80 CD81 CD83 CD84 CD86 CD8A CD8B CD93 CD99 CDH1 CDH17 CDH5 CDK5RAP2 CDK6 CDKN1A CDKN1B CDKN1C CDKN2A CDKN2B CDKN2C CDS2
CEACAM1 CEBPA CEBPB CEBPD CEBPE CEBPG CELSR1 CEP290 CERK CERS3 CERS6 CERT1 CFAP36 CFB CFC1 CFD CFH CFP CFTR CGAS CH25H CHD2 CHD7 CHI3L1 CHIT1
CHRD CHRM1 CHRNA3 CHRNA4 CHRNA7 CHRNA9 CHRNB2 CHST1 CHST15 CHST2 CHST3 CHST4 CHSY1 CHUK CIDEB CIITA CIROZ CISH CITED2 CLCA1 CLCN2 CLCN3 CLCN7 CLDN18 CLEC10A
CLEC1B CLEC2D CLEC4D CLEC4E CLEC4F CLEC4G CLEC5A CLEC6A CLEC7A CLEC9A CLIC4 CLK1 CLNK CLPP CLU CMA1 CMKLR1 CNMD CNN2 CNOT3 CNPY3 CNR2 CNTF COL10A1 COL11A1
COL13A1 COL1A1 COL4A3 COL4A5 COL9A1 COMMD3-BMI1 COMP COMT COPS6 CORO1A COX4I2 CP CPA3 CPAP CPB2 CPN1 CR1L CR2 CREB3L3 CREBBP CRH CRIM1 CRIP3 CRKL CRLF2
CROCC CRP CRTAM CRY2 CSF1 CSF1R CSF2 CSF2RB CSF3 CSF3R CSPG4 CSTB CTBS CTC1 CTCF CTLA4 CTNNB1 CTSA CTSB CTSC CTSD CTSE CTSG CTSK CTSS
CTSV CTTN CUX1 CUZD1 CX3CL1 CX3CR1 CXCL10 CXCL12 CXCL13 CXCL14 CXCL16 CXCL6 CXCL9 CXCR2 CXCR3 CXCR4 CXCR5 CYBA CYBB CYBC1 CYCS CYLD CYP11A1 CYP11B2 CYP19A1
CYP1A1 CYP26B1 CYP27B1 CYP51A1 CYP7B1 CYS1 CYSLTR1 CYSLTR2 CYTIP CYTL1 DAAM2 DAB1 DAD1 DAPP1 DAW1 DBNL DCBLD2 DCC DCK DCLRE1A DCLRE1C DCN DCSTAMP DDIT3 DDX27
DEDD DEF6 DEFB1 DGKA DGKZ DHRS4 DHRS7B DHX58 DIAPH1 DICER1 DIDO1 DKC1 DKK2 DKK3 DLG2 DLK1 DLL1 DMBT1 DMD DMTF1 DNAAF4 DNAH11 DNAH5 DNAI1 DNAJC15
DNASE1 DNASE1L2 DNASE2 DNMT3B DNTT DOCK2 DOCK3 DOCK8 DOK1 DOK2 DOK3 DONSON DPCD DRC1 DRD2 DSC1 DSG3 DSG4 DST DSTN DTNBP1 DTX1 DUSP1 DUSP10 DUSP2
DUSP3 DUSP4 DUSP6 E2F1 E2F2 E2F3 E2F4 EBAG9 EBF1 EBI3 ECE1 ECM1 EDA EDC4 EDIL3 EDNRA EDNRB EEF1A2 EEF1E1 EFEMP1 EFNB2 EFS EGFR EGLN1 EGR1
EIF2AK2 EIF2AK4 EIF2B2 EIF2B5 ELANE ELAVL1 ELF1 ELF4 ELK3 ELK4 ELMO1 ELMOD1 ELOVL3 EN1 ENPP1 ENPP2 ENTPD1 ENTPD5 ENTPD7 EOMES EP300 EPAS1 EPB41 EPB42 EPCAM
EPG5 EPGN EPHA1 EPHB6 EPM2A EPO EPOR EPS15 EPX ERAP1 ERCC1 ERCC2 ERCC5 ERCC6 ERCC8 EREG ERG ERN1 ERN2 ERO1A ERRFI1 ESAM ESR1 ESR2 ESRRA
ETS1 EVL EWSR1 EXO1 EXOC6 EYA1 EYA4 F11R F2 F2R F2RL1 F3 F8 F9 FADS1 FADS2 FAH FAIM FANCC FARP2 FARSA FAS FASLG FASTK FBLIM1
FBLN1 FBN1 FBXL5 FBXO11 FBXO4 FBXO7 FCAMR FCER1A FCER1G FCER2 FCGR1A FCGR2A FCGR2B FCGR3A FCGRT FCMR FCN1 FCRLA FCRLB FECH FEN1 FERMT1 FES FFAR2 FGA
FGF10 FGF23 FGF7 FGFR1 FGFR2 FGFR3 FGG FGL2 FGR FHIT FIG4 FIGN FKBP11 FLG FLI1 FLNA FLOT1 FLT1 FLT3 FLT3LG FLT4 FLVCR1 FMOD FNIP1 FOS
FOSL2 FOXC2 FOXN1 FOXO1 FOXO3 FOXP1 FOXP2 FOXP3 FOXQ1 FPR1 FPR2 FSCN1 FSHR FTO FUS FUT2 FUT4 FUT7 FXR1 FYB1 FYN FZD9 G6PC2 G6PC3 GAB2
GABPA GABPB2 GAD2 GADD45A GADD45B GADD45G GALC GALNT1 GALR2 GAP43 GAPT GAST GATA1 GATA3 GATA5 GBA1 GBA2 GBP2 GBP3 GBP5 GCA GCLC GCNT1 GCNT2 GCNT3
GCNT4 GCSAM GDF1 GDF11 GDNF GFI1 GFRA1 GGT1 GGT5 GHR GHRH GHRHR GIMAP1-GIMAP5 GIMAP4 GIMAP6 GIT2 GJA1 GJB2 GJC2 GJD4 GLB1 GLIS2 GLMP GLRA1 GLT8D2
GNA11 GNAI2 GNAI3 GNAS GNB1L GNE GNMT GNPTAB GNRH1 GOLM1 GON4L GPC2 GPC3 GPER1 GPI GPR132 GPR15 GPR183 GPR21 GPR34 GPR55 GPR65 GPR68 GPR83 GPR84
GPRC5A GPRC5C GPSM3 GPX1 GPX7 GRAP GRAP2 GRB14 GRB2 GRHL3 GRHPR GRK6 GRN GSE1 GSK3A GSN GSTA4 GSTK1 GSTZ1 GSX1 GUCY1B1 GUCY2C GZMA GZMB GZMM
H2AX HABP2 HAMP HAVCR1 HAVCR2 HAX1 HBP1 HCK HCLS1 HCST HDAC6 HDC HEG1 HELLS HEXB HFE HHEX HHIP HIC1 HIF1A HIRA HIVEP2 HIVEP3 HJV HK1
HLA-A HLA-DMA HLA-DOA HLA-DQA1 HLA-DQB1 HLA-E HLA-G HMGA1 HMGB3 HMGN5 HMOX1 HNRNPD HNRNPLL HOXA1 HOXA3 HOXA5 HOXA9 HOXB4 HOXB8 HOXB9 HOXC4 HP1BP3 HPGDS HPRT1 HPS1
HPS5 HR HRG HRH1 HRH3 HRH4 HSD17B11 HSD17B4 HSF1 HSH2D HSP90AA1 HSPA1B HSPB1 HSPB8 HSPG2 HTR2C HTR3A HTRA2 HVCN1 HYAL1 HYAL2 HYDIN IAPP IBTK ICA1
ICAM1 ICAM2 ICOS ICOSLG ID1 ID2 ID3 IDE IDO1 IDO2 IDS IDUA IER3 IFI30 IFI44 IFIH1 IFIT1B IFIT2 IFITM1 IFITM3 IFNAR1 IFNAR2 IFNB1 IFNE IFNG
IFNGR1 IFNGR2 IFNLR1 IFT140 IFT20 IFT38 IFT80 IGF2 IGF2BP1 IGFBP1 IGFBP2 IGHD IGHG1 IGHM IGKC IGLC1 IGLL1 IKBKB IKBKE IKBKG IKZF1 IKZF3 IL10 IL10RA IL10RB
IL11RA IL12A IL12B IL12RB1 IL12RB2 IL13 IL13RA1 IL13RA2 IL15 IL15RA IL16 IL17A IL17C IL17F IL17RA IL17RB IL17RC IL17RE IL18 IL18R1 IL18RAP IL1A IL1B IL1R1 IL1RAP
IL1RN IL2 IL20RA IL20RB IL21 IL21R IL22 IL22RA1 IL22RA2 IL23A IL23R IL25 IL27 IL27RA IL2RA IL2RB IL2RG IL3 IL31RA IL33 IL33R IL34 IL36R IL36RN IL3RA
IL4 IL4R IL5 IL5RA IL6 IL6R IL6ST IL7 IL7R IL9 IL9R ILF3 IMPDH1 IMPDH2 INCA1 ING1 ING2 ING4 INHA INHBB INPP1 INPP4B INPP5D INS INVS
IRAK1 IRAK2 IRAK3 IRAK4 IREB2 IRF1 IRF2 IRF3 IRF4 IRF5 IRF7 IRF8 IRF9 IRS1 ISL1 ITFG2 ITGA2B ITGA4 ITGA6 ITGA9 ITGAD ITGAE ITGAL ITGAM ITGAX
ITGB2 ITGB3 ITGB5 ITGB6 ITGB7 ITK ITPKB JAG2 JAK1 JAK2 JAK3 JAM3 JARID2 JCHAIN JDP2 JMJD6 JUND KAT14 KAT6A KAZN KCNA1 KCNA5 KCNE2 KCNE3 KCNJ12
KCNJ8 KCNN4 KDELR1 KDM4C KDM5A KDM6B KDM8 KDR KERA KHSRP KIAA1549L KIF1C KIF27 KIFAP3 KISS1R KIT KITLG KL KLF1 KLF13 KLF15 KLF3 KLF5 KLHDC2 KLHL6
KLRK1 KMT2A KMT2E KMT5B KPTN KRAS KRT1 KRT10 KRT8 KSR1 LAG3 LAIR1 LAMA2 LAMB2 LAMC2 LAMP2 LAPTM5 LARGE1 LAT LAT2 LAX1 LBP LBR LCK LCN2
LCP1 LCP2 LDHA LDLR LECT2 LEFTY2 LEP LEPR LGALS1 LGALS3 LGALS3BP LGALS9B LGMN LGR4 LHCGR LIF LIFR LIG1 LIG4 LILRB3 LILRB4 LIMD1 LIMK2 LIPA LITAF
LMNA LMNB2 LMO2 LNX1 LORICRIN LPAR2 LPAR4 LRFN2 LRIG1 LRIG2 LRMDA LRP2 LRP5 LRRC4C LRRK1 LRRK2 LSP1 LTA LTA4H LTB LTB4R LTB4R2 LTBP3 LTBP4 LTBR
LTC4S LTF LUM LY75 LY86 LY9 LY96 LYL1 LYN LYST LYVE1 LYZ MAD2L1 MADCAM1 MAEA MAF MAGED1 MALT1 MAML1 MAN2A1 MAN2B1 MAN2C1 MANBA MAP2K3 MAP2K6
MAP3K1 MAP3K14 MAP3K2 MAP3K4 MAP3K8 MAP4K1 MAP4K3 MAP4K5 MAP7 MAPK14 MAPK3 MAPK8 MAPK9 MAPKAPK2 MARCHF1 MARCHF5 MARCHF7 MARCKSL1 MARCO MARK2 MARVELD2 MASP1 MASP2 MAT1A MATN3
MAVS MBP MBTPS1 MC2R MC3R MC4R MCAM MCF2L MCL1 MCM2 MCM4 MCOLN1 MCPH1 MDC1 MDK MDM2 MDM4 MDN1 MECOM MED18 MEFV MEGF8 MEN1 MEP1A MEP1B
MEPE MERTK MET MFAP2 MFAP5 MFGE8 MFNG MFSD8 MGAT2 MGAT4B MGAT5 MGAT5B MIER1 MIF MIGA2 MILR1 MINDY1 MIR122 MIR140 MIR142 MIR144 MIR150 MIR155 MIR181D MIR210
MIR223 MIR451A MITF MKS1 MLKL MME MMP1 MMP10 MMP12 MMP14 MMP19 MMP2 MMP24 MMP28 MMP3 MMP7 MMP8 MMP9 MMUT MOG MORF4L1 MPG MPIG6B MPL MPO
MPP1 MPZ MPZL2 MPZL3 MR1 MRAS MRC1 MRE11 MRPL54 MS4A1 MS4A2 MSH2 MSI2 MSMB MSR1 MST1 MST1R MSTN MSX2 MT-CO1 MT-ND2 MTA2 MTA3 MTAP MTARC2
MTHFD1 MTOR MTSS1 MTUS1 MUC19 MUC2 MUC5AC MUC5B MX1 MXD1 MXI1 MXRA7 MYB MYBL1 MYC MYCL MYD88 MYH4 MYH9 MYL12A MYO1F MYO1G MYO6 MYO7A MYO9B
MYSM1 MYT1L MZF1 NAGLU NAMPT NBEAL2 NBN NBR1 NCAPH NCAPH2 NCEH1 NCF1 NCF4 NCKAP1L NCOA3 NCOA5 NCOR1 NCOR2 NCR1 NDFIP1 NDRG1 NDST1 NDST2 NDST3 NDUFS4
NEDD4 NEDD4L NEDD9 NEIL1 NEIL3 NEU1 NF1 NFAT5 NFATC1 NFATC2 NFATC2IP NFATC3 NFE2 NFE2L2 NFIL3 NFKB1 NFKB2 NFKBIA NFKBIB NFKBID NFKBIE NFKBIZ NGFR NHEJ1 NINJ1
NIPAL3 NIPBL NKX2-3 NKX2-5 NKX3-2 NLK NLRC3 NLRC4 NLRC5 NLRP1 NLRP10 NLRP12 NLRP3 NLRP6 NLRX1 NME2 NMU NOD1 NOD2 NODAL NOS1 NOS2 NOS3 NOTCH1 NOTCH2
NOTCH3 NPAS3 NPC1 NPC2 NPHP3 NPM1 NPR1 NPR2 NPR3 NPRL3 NPY1R NPY2R NQO1 NQO2 NR1D2 NR1H2 NR1H3 NR1H4 NR2C2 NR3C1 NR5A2 NRAS NRP1 NRP2 NRTN
NSMAF NTAN1 NUP98 NXNL1 OASL OCA2 OCLN ODAD2 ODAD3 OED OGG1 OLFM4 OLR1 OMA1 OPRM1 ORAI1 OSCAR OSMR OSTM1 OTC OTUB2 OTUD7B OXGR1 OXSR1 P2RX4
P2RX5 P2RX7 P2RY6 PACSIN1 PADI2 PADI4 PAG1 PAK1 PANX1 PAPPA2 PAPSS2 PARG PARL PARP1 PARP14 PARVB PATZ1 PAWR PAX1 PAX3 PAX5 PAX6 PAX7 PAX9 PBK
PBX1 PCGF2 PCGF3 PCLAF PCMT1 PCNA PCSK1 PCSK5 PCTP PDCD1 PDCD1LG2 PDCD4 PDE4B PDE4D PDE7A PDGFRA PDK4 PDLIM2 PDLIM7 PDPK1 PDPN PDSS2 PDX1 PECAM1 PELI1
PELI3 PERP PEX3 PEX7 PFDN1 PFKM PGAP3 PGF PGLYRP1 PGLYRP2 PGLYRP3 PGLYRP4 PGM3 PGR PHC1 PHEX PHYH PHYKPL PI16 PIAS1 PIAS4 PICALM PIGR PIK3AP1 PIK3C2A
PIK3CA PIK3CD PIK3CG PIK3R1 PIK3R5 PIKFYVE PILRA PILRB PIM1 PIM2 PINK1 PIP PIP5K1B PITPNM1 PITX2 PITX3 PKD1 PKD2 PKHD1 PKLR PKN1 PKNOX1 PKP3 PLA2G10 PLA2G15
PLA2G2D PLA2G3 PLA2G4A PLA2G5 PLA2G6 PLA2R1 PLAC8 PLAT PLAU PLAUR PLCB2 PLCD1 PLCG2 PLCL2 PLD2 PLEC PLEKHG1 PLEKHM2 PLG PLIN2 PLP1 PLSCR1 PLXNA1 PLXND1 PMAIP1
PML PMS2 PNLIPRP2 PNP POLB POLD1 POLE POLG POLH POLL POLM POLQ POMC POMT1 PON2 POSTN POU1F1 POU2AF1 POU2F2 PPARA PPARD PPARG PPARGC1A PPBP PPIA
PPM1D PPP1R13B PPP1R15A PPP3CA PPP3CB PPP5C PPT1 PPT2 PRAM1 PRAP1 PRDM1 PRDM16 PRDX1 PRDX2 PRDX3 PREP PREX1 PRF1 PRG2 PRKAA1 PRKAB1 PRKAG1 PRKAR1B PRKCB PRKCD
PRKCE PRKCG PRKCH PRKCQ PRKCZ PRKD2 PRKDC PRKG1 PRMT2 PRMT3 PRMT8 PRNP PROC PROX1 PRPH2 PRPSAP2 PRSS16 PRSS50 PSAP PSIP1 PSMB10 PSMB11 PSMB8 PSMB9 PSME2
PSME3 PSTPIP1 PSTPIP2 PTAFR PTCH2 PTCRA PTEN PTF1A PTGDR PTGDR2 PTGDS PTGER1 PTGER2 PTGER3 PTGER4 PTGES PTGES2 PTGIR PTGS1 PTGS2 PTH PTHLH PTK2B PTN PTP4A2
PTPN11 PTPN13 PTPN14 PTPN2 PTPN22 PTPN6 PTPN9 PTPRC PTPRCAP PTPRE PTPRJ PTPRN PTPRZ1 PTRH2 PTTG1 PTX3 PURA PUS7L PVR PXDN PYCARD RAB27A RABGEF1 RABGGTA RAC2
RAD23B RAD50 RAF1 RAG1 RAG2 RALB RAMP1 RAMP2 RAP1A RAPGEF3 RAPGEF6 RAPGEFL1 RARRES2 RASA1 RASA3 RASA4 RASGRF2 RASGRP1 RASGRP3 RASGRP4 RASSF1 RASSF2 RASSF5 RB1 RBBP7
RBL1 RBP1 RBPJ RC3H1 RC3H2 RCAN1 RECQL4 REG3G REL RELA RELB REN RETNLB RETREG3 REV1 REV3L RFTN1 RFX5 RGS1 RGS10 RGS13 RGS16 RGS2 RGS3 RGS5
RHBDD3 RHBDF1 RHBDF2 RHO RHOG RHOH RIC1 RIF1 RIGI RIOX2 RIPK1 RIPK2 RIPK3 RIPK4 RIPPLY3 RNASE10 RNASEH2B RNASEL RNF128 RNF168 RNF19B RNF8 ROCK1 RORA RORC
RPA1 RPL22 RPL27A RPL38 RRAS RRAS2 RRM2B RSAD2 RUNX1 RUNX2 RUNX3 RUVBL2 RXRA S100A4 S100A9 S1PR1 S1PR2 S1PR3 S1PR5 SAC3D1 SACK1G SALL4 SAMD9L SAMHD1 SAMSN1
SAP130 SARM1 SASH3 SATB1 SBNO2 SCARA5 SCARB1 SCARF1 SCD SCG5 SCMH1 SCP2 SCTR SCYL1 SDC1 SEC23B SELE SELENBP1 SELENOK SELENOP SELL SELP SELPLG SEMA3A SEMA4A
SEMA4B SEMA4D SEMA5B SENP1 SEPTIN8 SERPINA6 SERPINB1 SERPINB2 SERPINB4 SERPINB9 SERPINC1 SERPINE1 SERPINE2 SERPINI2 SERTAD2 SETD1A SETD5 SETD7 SETDB1 SETMAR SFN SFRP1 SFTPA1 SFTPC SFTPD
SGCA SGCB SGMS1 SGMS2 SGO1 SGPL1 SGSH SH2B2 SH2B3 SH2D1A SH2D1B SH2D2A SH2D3C SH3BP2 SH3PXD2B SHARPIN SHCBP1 SIAE SIGIRR SIGLEC1 SIGLEC10 SIGLEC15 SIGLEC8 SIGLEC9 SIN3B
SIPA1 SIRPA SIRT1 SIRT2 SIRT3 SIRT6 SIRT7 SIT1 SIX1 SKAP1 SKAP2 SKIL SKP2 SLA SLAMF1 SLAMF6 SLAMF7 SLAMF8 SLC11A1 SLC11A2 SLC12A1 SLC14A1 SLC15A4 SLC16A2 SLC19A1
SLC19A2 SLC19A3 SLC20A1 SLC22A4 SLC22A6 SLC26A1 SLC29A3 SLC2A10 SLC2A4 SLC2A9 SLC30A4 SLC35C1 SLC37A4 SLC39A3 SLC39A5 SLC3A1 SLC40A1 SLC46A2 SLC4A1 SLC4A2 SLC4A4 SLC5A2 SLC7A11 SLC7A2 SLC7A7
SLC7A9 SLC9A2 SLC9A4 SLCO1A2 SLCO2B1 SLPI SLX4 SMAD3 SMAD7 SMAD9 SMAP1 SMARCAL1 SMC3 SMG1 SMPD1 SMS SMTN SMURF2 SNAI2 SNCA SNORD50A SNORD50B SNX27 SNX5 SOAT1
SOCS1 SOCS2 SOCS3 SOD1 SOD2 SOD3 SORBS1 SORT1 SOS1 SOX11 SOX13 SOX18 SOX2 SOX4 SP3 SP4 SPARC SPDEF SPEF2 SPEN SPHK1 SPHK2 SPI1 SPIB SPIC
SPINK1 SPINK5 SPN SPNS2 SPON2 SPP1 SPPL2A SPRED1 SPTA1 SPTB SQSTM1 SRA1 SRC SRGN SRPX SRSF4 SRXN1 SSBP2 SSTR4 ST14 ST3GAL4 ST3GAL6 ST6GAL1 ST8SIA1 STARD13
STAT1 STAT2 STAT3 STAT4 STAT5A STAT5B STAT6 STEAP3 STEAP4 STIM1 STIP1 STK10 STK11 STK17B STK36 STK4 STUB1 STX11 STX2 STXBP2 SUCNR1 SUCO SUMF1 SUV39H1 SUZ12
SWAP70 SYCN SYK SYNE1 SYT7 SYTL1 SYVN1 TAC4 TACC3 TACR1 TAL1 TANK TAP1 TAP2 TAPBP TAX1BP1 TBATA TBC1D10C TBC1D23 TBC1D32 TBC1D4 TBK1 TBX1 TBX21 TBXA2R
TBXAS1 TBXT TCF12 TCF21 TCF3 TCF4 TCF7 TCIRG1 TDP2 TDRD7 TECPR1 TERC TERF2IP TERT TESPA1 TET1 VCF1 WHRN

Gene set: immune system phenotype
Link: http://www.informatics.jax.org/searches/Phat.cgi?id=MP:0005387
